Arterial aneurysm
Homo sapiens, Enrichr library DisGeNET

Set type: genes associated with a disease
Resource: https://www.disgenet.org

Genes (10):
COL3A1 CXCR3 DYM ELN IL6 PLG SERPINA1 SMAD2 SMAD3 STAT3
